Disease: platelet-type bleeding disorder 11
Species: Homo sapiens
Database: GenCC gene-disease validity submissions
Identifier: MONDO:0013623

Genes (1):
- GP6 (glycoprotein VI platelet): definitive (autosomal recessive, ClinGen) PMID:10961879 PMID:12515812; strong (autosomal recessive, Labcorp Genetics (formerly Invitae)) PMID:16139873 PMID:19549989; supportive (autosomal recessive, Orphanet) PMID:19549989 PMID:19552682; strong (autosomal recessive, PanelApp Australia) PMID:19549989 PMID:19552682
